Organism: Candida dubliniensis CD36
Source: Gene Ontology annotations
Aspect: cellular component
Evidence codes: IEA electronic annotation

Genes annotated directly (1):
- NTH1 (alpha,alpha-trehalase NTH1): part of, IEA

GO term: alpha,alpha-trehalose-phosphate synthase complex (UDP-forming)
A protein complex that possesses alpha,alpha-trehalose-phosphate synthase (UDP-forming) and trehalose-phosphatase activities, and thus catalyzes two reactions in trehalose biosynthesis. In the complex identified in Saccharomyces, Tps1p has alpha,alpha-trehalose-phosphate synthase (UDP-forming) activity, Tps2p has trehalose 6-phosphate phosphatase activity; Tps3p is a regulatory subunit, and an additional subunit, Tsl1p, may be present.
Identifier: GO:0005946
Synonyms: trehalose-6-phosphate synthase complex; trehalose-6-phosphate synthase/phosphatase; UDP-glucose-glucosephosphate glucosyltransferase complex
Parent terms: is a transferase complex; part of cytoplasm
